microRNA set: cellular detoxification of cadmium ion (GO:0098849)
Species: Mus musculus
Database: miEAA, GO Annotations indirect mature

microRNAs (4):
mmu-miR-362-3p, mmu-miR-3097-3p, mmu-miR-329-3p, mmu-miR-717
